Organism: Homo sapiens
Source: miEAA, NPInter mature

microRNAs (35):
hsa-miR-141-3p, hsa-miR-143-3p, hsa-miR-149-3p, hsa-miR-154-3p, hsa-miR-15b-5p, hsa-miR-16-1-3p, hsa-miR-193b-3p, hsa-miR-195-3p, hsa-miR-200a-5p, hsa-miR-302a-3p, hsa-miR-302d-3p, hsa-miR-3064-3p, hsa-miR-320b, hsa-miR-320c, hsa-miR-320d, hsa-miR-326, hsa-miR-330-3p, hsa-miR-372-3p, hsa-miR-373-3p, hsa-miR-376c-3p, hsa-miR-382-5p, hsa-miR-424-5p, hsa-miR-429, hsa-miR-4429, hsa-miR-4770,
hsa-miR-497-3p, hsa-miR-503-3p, hsa-miR-520d-5p, hsa-miR-520e-3p, hsa-miR-526b-3p, hsa-miR-539-3p, hsa-miR-6088, hsa-miR-6504-3p, hsa-miR-877-3p, hsa-miR-93-3p

microRNA set: NR2F2-AS1
